Organism: Caenorhabditis elegans
Source: Alliance of Genome Resources disease annotations
Evidence codes: IEA electronic annotation

Associated genes (1):
- tag-335 (Mannose-1-phosphate guanylyltransferase catalytic subunit beta): implicated via orthology, IEA based on GMPPB (Hsa)

Disease: autosomal recessive limb-girdle muscular dystrophy type 2T
An autosomal recessive limb-girdle muscular dystrophy that has material basis in homozygous or compound heterozygous mutation in the GMPPB gene encoding the beta subunit of GDP-mannose pyrophosphorylase on chromosome 3p21.
Identifier: DOID:0110294
Synonyms: LGMD2T; MDDGC14; muscular dystrophy-dystroglycanopathy (limb-girdle) type C14; muscular dystrophy-dystroglycanopathy limb-girdle GMPPB-related; muscular dystrophy limb-girdle type 2T
Parent terms: is a autosomal recessive limb-girdle muscular dystrophy
